Organism: Homo sapiens
Source: Enrichr library Rummagene signatures
Set type: gene sets mined from supplementary tables of open-access papers
Resource: https://rummagene.com/

Labelled up (61):
- IFI27L2 (interferon alpha inducible protein 27 like 2)
- CDKN2B (cyclin dependent kinase inhibitor 2B)
- H2BC5 (H2B clustered histone 5)
- PARP9 (poly(ADP-ribose) polymerase family member 9)
- STAT2 (signal transducer and activator of transcription 2)
- IFIH1 (interferon induced with helicase C domain 1)
- IFI44L (interferon induced protein 44 like)
- SP110 (SP110 nuclear body protein)
- IFI44 (interferon induced protein 44)
- ABCC3 (ATP binding cassette subfamily C member 3)
- SYTL2 (synaptotagmin like 2)
- IFIT1 (interferon induced protein with tetratricopeptide repeats 1)
- UBA7 (ubiquitin like modifier activating enzyme 7)
- IFI27 (interferon alpha inducible protein 27)
- OAS2 (2'-5'-oligoadenylate synthetase 2)
- IFITM3 (interferon induced transmembrane protein 3)
- HERC6 (HECT and RLD domain containing E3 ubiquitin protein ligase family member 6)
- GPNMB (glycoprotein nmb)
- S100A8 (S100 calcium binding protein A8)
- BEX4 (brain expressed X-linked 4)
- CD24 (CD24 molecule)
- CFB (complement factor B)
- SPRR3 (small proline rich protein 3)
- OAS1 (2'-5'-oligoadenylate synthetase 1)
- LAMP3 (lysosome associated membrane protein 3)
- MX2 (MX dynamin like GTPase 2)
- H2AC4 (H2A clustered histone 4)
- N4BP1 (NEDD4 binding protein 1)
- RSAD2 (radical S-adenosyl methionine domain containing 2)
- SPTSSA (serine palmitoyltransferase small subunit A)
- IFIT3 (interferon induced protein with tetratricopeptide repeats 3)
- PLPP3 (phospholipid phosphatase 3)
- MX1 (MX dynamin like GTPase 1)
- H2AC8 (H2A clustered histone 8)
- TP53INP1 (tumor protein p53 inducible nuclear protein 1)
- ZBTB20 (zinc finger and BTB domain containing 20)
- PIK3IP1 (phosphoinositide-3-kinase interacting protein 1)
- CDKN2A (cyclin dependent kinase inhibitor 2A)
- SH3BGRL (SH3 domain binding glutamate rich protein like)
- TRIM24 (tripartite motif containing 24)
- HELZ2 (helicase with zinc finger 2)
- IFIT1B (interferon induced protein with tetratricopeptide repeats 1B)
- PARP14 (poly(ADP-ribose) polymerase family member 14)
- IRF9 (interferon regulatory factor 9)
- ISG15 (ISG15 ubiquitin like modifier)
- IFITM1 (interferon induced transmembrane protein 1)
- TMEM59 (transmembrane protein 59)
- ADAR (adenosine deaminase RNA specific)
- STC1 (stanniocalcin 1)
- DDX60 (DExD/H-box helicase 60)
- LMBRD1 (LMBR1 domain containing 1)
- OAS3 (2'-5'-oligoadenylate synthetase 3)
- IFI27L1 (interferon alpha inducible protein 27 like 1)
- CCL5 (C-C motif chemokine ligand 5)
- ALDH3B2 (aldehyde dehydrogenase 3 family member B2)
- IFITM2 (interferon induced transmembrane protein 2)
- OASL (2'-5'-oligoadenylate synthetase like)
- SCPEP1 (serine carboxypeptidase 1)
- B2M (beta-2-microglobulin)
- ITM2B (integral membrane protein 2B)
- MAP3K1 (mitogen-activated protein kinase kinase kinase 1)

Gene set: PMC3806867-pone.0077232.s004.xlsx-VENNTURE Gene List UP-31
Study: PMC3806867
